Organism: Homo sapiens
Source: Enrichr library PFOCR Pathways 2023
Set type: genes read from a pathway figure of a published paper
Resource: https://pfocr.wikipathways.org/

Genes (13):
ATF2, CDC42, DCX, EEF2K, ELK1, FADD, MAP2, RFK, TAB1, TAB2, TNF, TRADD, TRAF2

Gene set: PMC4099309 F2
Study: PMC4099309
